Gene list: Taenia tecta, dorsal part
Species: Mus musculus (genes given as human orthologs)
Database: Harmonizome dataset Allen Brain Atlas Adult Mouse Brain Tissue Gene Expression Profiles
Set type: tissue
Association: gene-tissue associations by differential expression of gene across tissues
Measurement: gene expression by in situ hybridization

High expression (861):
GAL3ST2, COX15, CDH16, PCSK5, C9orf43, FBXO48, WDR25, PKP4, SH2D6, ZBED5, CBL, STRA13, PIERCE1, LARGE2, TXNDC17, TATDN3, PUS3, NFIB, MED9, RDH12, GADD45G, GPRC5A, IL5, HES1, CCL5,
GBGT1, FSCN2, MMP21, IFNGR2, ORMDL2, STXBP2, MCTP1, SLC25A21, ALDH3A1, PCDHGB1, PPP6C, IGSF1, MKRN2OS, OR1Q1, DMXL2, GUF1, SLC9B1, ENTPD8, FBXO47, S100G, NUP210L, LYZL1, GJB4, CSN3, TMEM69,
RNF183, CATSPERD, DDR2, SLC45A2, OR4K1, KCNG2, GPR65, TCEANC, MATCAP1, TENT4B, LIPF, ERI1, PRF1, CS, BBS1, GDPD4, OR52B2, ARHGEF28, ENDOG, RAPSN, CD274, AMBP, CHAC2, MYO3A, PPP1R35,
PCDHA13, ANKRD17, HOXD13, MAP2K2, FCN1, R3HDML, SMIM7, WNT5B, DUSP2, PTPN1, GOLGA4, FIGLA, TRAPPC3L, MYOT, RAB39B, OSBPL11, KANK1, CHMP6, HHATL, ARL13A, PM20D2, CLHC1, KRT17, CST6, KIAA0040,
A3GALT2, SIRPB1, SLC60A1, SERPINA5, LIPT1, LTBP1, ANGPTL4, POLR1H, CHST6, DUT, NME6, DCSTAMP, HEPHL1, AQP8, H3C15, PRR15L, SLC38A5, TFPI2, CA1, PPARA, RAB44, HAS2, PSMA8, CLEC4A, PNPLA5,
STXBP5, FTMT, CD19, B3GNT3, S100A4, RALGPS1, GPR3, ATXN3, GZMA, OR7C1, RBM45, OCEL1, HAT1, IL5RA, STON2, CCNYL1, TDRD6, MARCHF11, SOX17, VCL, TMEM87A, ARPC1A, ISM1, TCF15, SERPINA12,
FAM3C, RASL12, CDKN3, IGBP1, CHST9, ACTL6A, TAFA4, UBE2K, ARHGAP42, MATN2, WNT7B, FOXRED2, LYZL4, SEMA3A, HOXA6, C1QTNF3, ASTL, NR0B2, PGAP1, AGBL3, USP51, TMEM181, EMP1, SCP2D1, CPSF4L,
PIK3C2A, CCDC175, LDLRAD3, SUN3, GKN1, HLA-A, SNAPC2, RIMS4, TOMM40, SLC44A5, CCN3, DPP4, SLC22A2, NEUROG2, VPS29, ATP10B, PRKCE, COPZ1, INHBC, ZFP2, CDH13, FOSL2, FZD10, GSTM1, DHRS9,
BMP3, TAF6L, SLC35D2, LRCH4, MAS1, GNPDA2, CTTNBP2NL, SNTA1, TBC1D12, NXPE4, CACNA2D1, LRIT1, ZNF14, SLC67A2, TBX2, ISG20L2, CABIN1, LYPLAL1, CERS3, XKR4, C8orf58, HAS1, TAAR6, DNAL1, NSUN3,
GRK3, ELF3, BICDL2, ZNHIT2, ZFR, AP1M2, LRRC15, KCNK9, HEATR5B, TAFA2, HOXB4, MPDZ, NDST4, MGAT4C, OR1I1, TNIK, ACOT4, LAS1L, ENPP4, FER1L5, PLCH1, RANBP17, TFAP2E, BMP2K, RHOH,
EMC2, CIMIP5, PSME4, GBP2, COX7A1, FBXL19, ARRDC5, TBC1D14, CENPO, IFT52, ADCK5, NPC1L1, MRGPRD, FIRRM, KANSL1L, IGSF21, CFAP299, DUOX1, BCORL1, L3HYPDH, PLIN3, PDGFC, OR13J1, SETDB1, IPO5,
CNTN1, SSMEM1, METTL5, AZIN1, GTPBP4, SPATA25, CCDC73, NUBPL, GCAT, DDX6, ZNF778, MXD1, PTX4, SLC30A10, GEMIN6, TTLL6, DNAJC19, METAP1, COG3, DNAJB9, SEMA4B, MMP7, FCER1G, CEACAM19, SYT5,
PPP3R2, PCK1, CDKN2A, ZNF518A, ARPC3, CEP95, OR2T6, GTPBP2, NIPAL3, MAP3K2, KCNIP3, ZDHHC11, SLITRK4, SEMA3G, NDST3, ETFBKMT, METTL8, VAC14, PRG3, TEKT3, NEIL2, KCND1, ZNF382, BAIAP2L2, KRT15,
ST3GAL5, BCL2A1, ABR, UXT, MBTPS2, ZNF469, CDH17, CLDN19, ZNF729, GABPA, SLC35F1, GRIA3, ARMC8, AMPD1, PIN1, OR10A2, ADAMTS13, HELT, UBQLN3, QRFPR, SRSF9, OXTR, DHX9, P2RY1, MEI4,
CASP9, LY9, WDR20, STX7, CSNK2A1, BDP1, SLC7A7, FRZB, FBXL14, BACE2, EZH2, MAMSTR, IDS, MED13L, TEX264, GABRR1, GXYLT1, CRABP1, C5orf63, VSTM2B, VAMP5, WDR17, VAMP2, TMEM245, LRRD1,
NDNF, BRPF3, GATA1, ALKBH1, BLOC1S3, KIAA0825, LRRC25, UBR3, MTMR6, RABIF, AKAP14, PPFIBP1, PUM1, UTS2B, TSPAN31, TCAF1, ELP4, MTFP1, DDX3Y, LOC730159, TAS2R31, OR10S1, ACSL4, TMEFF1, KCNH6,
CLEC7A, UBN1, B3GAT1, TFF3, DDOST, CPSF1, ACOT1, PSMC3, UCHL3, FRY, PTPRT, CD180, GAREM1, GRB2, TMED7, FBLN2, HSPA1L, ERBB3, OR1B1, ITGB3BP, GPATCH8, TBC1D30, ZBTB41, PRSS12, WNT7A,
ATP6V0B, C1QTNF4, SYNGAP1, SOX5, C14orf93, IL4I1, TBK1, TRMT1, TYW5, SLC12A1, IL36A, OR10W1, CHN1, HOOK1, PGLYRP3, TP53I13, CACNA1S, OTUB2, RASGEF1A, GNG4, LAMA4, SFRP4, VGLL1, NMUR2, GRK5,
RAPGEF5, C7, DOCK8, EIF2S1, MTR, LGR6, WDR47, CRIP1, NINJ2, GDF15, INTS10, CCDC185, SLCO4C1, IFI16, PTPRH, POLR2D, RASA2, PCNX2, PLPP7, PIWIL2, IRAG2, ZNF865, DENND1A, CD177, LIPH,
PGGHG, KRT75, MYBL1, GK2, TEAD4, OR8H1, MARS2, SHISA5, CXXC1, H2BW2, TIPE1, WDR33, KPNA7, RIPOR3, MAP3K10, PLEKHA2, SCRN3, SYT17, CALR3, NHP2, ARF5, TMEM240, MYOCD, PTPRG, MORN4,
CYCS, SUPT6H, HSP90AB1, AANAT, TNFAIP2, CACNG8, ASPM, SLC35D1, FGF4, LDLRAD4, SBF2, STMND1, P2RY14, CCDC27, PHF13, PTPRS, TRIM6, SNCA, KANK3, ATAD2, TM4SF20, GAS2L1, BFSP2, KCNG1, CCDC122,
RAB22A, SCN3A, CRMP1, GBP3, LRP4, BAK1, KAT2A, RALA, GABRR2, TGDS, SRD5A2, ENDOU, NECTIN1, AKAP7, CTRC, TRIM40, ZBTB33, PI4K2B, RBM7, SCHIP1, SALL1, FAM76A, CDK13, RABGAP1, OR4K5,
NCKAP1L, C11orf96, MYH10, QSOX2, DSCAML1, MARCHF1, LRRC66, PAN2, ZBTB26, SELENOV, TMEM63C, PFN4, WDR37, PTP4A3, FAM180A, ATXN7L3B, B4GALT3, ZNF266, BANK1, LDHA, RHOT2, MXD4, RPH3AL, HNRNPR, WIF1,
ABCC6, MFAP5, SYDE2, HARS2, GRIP1, SLC25A14, SH3TC1, PPP1R3D, C11orf91, ATP6V0C, PPIL1, KRT82, PORCN, FIS1, SAPCD2, LAMP2, ABI1, SHC4, ASF1B, ADD1, C18ORF21, CIDEA, CRYL1, CCDC80, FHL2,
TNN, TUBGCP5, NLGN1, QTGAL, PRND, CD3D, YPEL1, SEC61A2, DYNLL1, FAM227B, SMCO2, TMPRSS15, OR1L6, LBR, UBQLN4, DDN, HMCN1, SH3GLB2, SCYL3, UBE2D3, CHST1, FTSJ3, ACAP2, TMEM40, CLPB,
FILIP1L, MOV10L1, OR52L1, HMOX1, METTL9, EPPIN, SLC2A8, ZNF182, ZNF365, SLC22A14, MESP1, MYCBP, CPA6, MFGE8, QRICH1, XIRP1, ZMAT1, PRKCA, PCDHA4, CSGALNACT1, OTX1, ZNF786, PRP4K, RAPGEF6, ITGBL1,
MLLT11, GALNT7, SLA, SLC35F5, NAGK, HSPG2, GPR141, MED22, USF3, VPS36, FUT7, CREG2, LAMC2, PRPSAP1, TECRL, EIF4B, PPP1R3B, CFAP90, CCNJ, CLOCK, TMEM126A, PTX3, VPS35, FUCA2, C4orf17,
KIRREL2, SPATA22, SNW1, ACBD4, TNR, NASP, GPRIN1, NMT2, DNAJC13, METTL1, IQCF1, DECR2, GNPTAB, DCP1B, ESR2, UBA7, COPS7A, PDE4A, MAPK12, SLC24A4, FBXO4, CYSLTR2, CIMAP1C, PCDHGA11, CES5A,
SLC40A1, LYPD5, MAN1C1, PNMA2, RORC, COQ8A, SIRT7, SYF2, SLC66A1, DCX, UVSSA, SH2D5, TM2D2, ZNF408, GNRH1, CXCL12, ARPC5, POLK, RBM6, CYP2C9, IFIT1, TCHHL1, YRDC, NDC80, LANCL2,
LIN7A, KCTD13, OR1L8, MAB21L3, NEMP2, PPM1E, PHRF1, MRPL41, AFM, SKP2, CRYM, PRDM4, VHL, PPP1R1A, FAR1, ZMYND11, GPRC6A, KCNB2, ZMYND15, ATF5, SLC35F3, CSNK1G1, EXD1, RAB26, IL1R2,
INSC, DDX19A, FXYD4, MAGEB5, TMEM114, THEMIS, PABPC4L, GUCY1B1, TCP1, ADAMTS7, SIT1, NSG2, GCNT1, ADAM33, B3GALT2, AKR1C3, BTRC, CNRIP1, SLC43A3, SERPINB13, PRKCG, TRANK1, C6orf62, PDE1A, SLC35A3,
SLC6A14, CFAP418, BST1, GRIA1, DKK4, AFG2A, ARL15, HIVEP3, ACTG1, TRA2A, ROGDI, ZNF697, NLGN3, ERICH3, ANKDD1B, SLCO1A2, HOXC9, SMNDC1, TBCE, POLR1D, APOLD1, SERPINA11, CCND2, MORN5, SNX10,
CAMP, SLC49A4, ARHGAP1, HILPDA, RGS14, DLX4, DAB1, PRPH2, LRRC63, PLB1, IQCK, GNAI1, PUS10, BRF2, OR14J1, ABHD12, SMTN, COX19, SHISA7, FUBP3, PSTPIP1, IYD, SCAMP5, PRICKLE2, TRMT1L,
PDSS2, HOXA7, PIK3AP1, RASL10A, CD68, EFHC2, OC90, USP37, ASB11, OPCML, VPS26B, TEX22, FOXI1, NAA25, NFXL1, DPYD, CNTROB, CRY1, CHRNA2, OR1N2, ABI2, SYNE4, NAT8B, CRKL, YAP1,
ITGB1BP2, DCST1, AFG1L, SERPINI1, ATP8A1, KIF20A, NCAPG2, SUB1, CACNA1E, TOR2A, STON1

Low expression (721):
TMEM154, ESPNL, ADGRG3, WFDC9, DGKK, IL6ST, CFAP57, GRK1, NXT2, ADAP2, GCA, RNF170, TNNI2, GEMIN7, SLC7A10, TSSK3, PRR15, GCK, ACER2, EVPL, CFAP276, SLC35G1, IL1R1, ALS2CL, GUCA2A,
SPINK5, IFNG, UCP3, IL12RB1, RAD1, BCL2L14, PDCD1LG2, PLCB2, HTR4, NUPR2, YIPF6, FCGBP, AFP, PGM3, ESRP2, IMPG1, CDYL, TMEM208, TMEM160, AMPD2, NR1I3, COL1A1, ALKBH2, C2CD3, LRRCC1,
ETFRF1, EI24, HES6, MAP3K6, MCC, CCDC13, DHTKD1, PLEKHA8, ELOVL2, SLCO4A1, SSTR5, PNPLA7, WASHC4, NUDT17, UBE2I, PCDHB16, COPRS, GREB1, HCAR2, PCOLCE2, SDSL, MAB21L1, FKBP7, NKAPL, SNIP1,
PROX2, AEN, ST8SIA6, ACTL9, YARS1, EPHA8, SPIDR, METTL15, HMG20B, PRODH2, TMPRSS11A, NUDT12, SDR9C7, DNAJC12, DACH1, GPAM, LRRC75B, AQP5, RGS16, MRGPRF, SMO, TMEM258, TIMP4, P2RX7, GPLD1,
ZNHIT6, MRGPRX2, ZFX, COXFA4L3, ANXA10, CENPL, SMG9, FZD9, SFTPD, PLEKHA4, NLRC3, SCN9A, ITK, ZNF358, RFTN2, ASPG, CYREN, CDKN2D, UPP1, ATP7A, IQUB, LSM6, NYX, CCR7, ENAM,
AGTR2, GSTO2, CROT, STARD10, ST6GALNAC1, SOX21, TEN1, ARHGAP9, SLC3A1, CYSRT1, EDN3, TRAM1L1, KRT8, PTPRCAP, TRIM72, PMS1, ATG2A, ANKRD33, CHRAC1, SEPTIN6, OCA2, CD209, DRAM2, HOXA9, DDX51,
ELOVL1, ADIPOR2, UTP11, FADD, KANK2, DCPH1, GOSR1, AP5Z1, RBMS3, RABEP2, SPAG6, MS4A5, GOLIM4, NFKBIB, MRM1, MRPL54, SEC16B, PRSS36, EIF2B3, CBLN1, SPEF2, TAF7L, LCAT, KLB, ZCWPW2,
CRYBB1, PAXBP1, BDKRB2, POMC, SH2B2, STAP2, MYL2, TRMO, FNTB, SCARF1, TC2N, SLC34A2, FRRS1, NLRP12, ADAMTS14, ADAD1, CFAP119, SCX, IL33, DMC1, CAD, DPPA5, ITPKB, SLC4A2, CDKN2AIP,
PRICKLE3, TTC34, LOXL2, PGF, FCRL1, SOWAHD, S100A9, TNNI1, RABL2A, STAT1, GTF2A1L, VSIG8, NUMA1, CCR9, TAS2R4, CAVIN1, PRAM1, USH1C, IL12B, FBXO2, NT5C1B, NCR1, OR52D1, PIGZ, FOXO4,
GGCT, UNC119B, DNAJC21, IKZF2, RORA, PGBDF, KATNIP, SMIM19, BAZ2B, PPARG, DIO1, RSPO4, LEPR, XPO4, LTBP3, TRIM28, HSPA12B, BCO1, CCL28, FAM89A, IP6K3, NCK1, FBN2, CD151, OFD1,
PHOX2B, PPP1R14D, TRAF3IP2, CCR4, ZFP92, WDFY2, GML, CELSR1, PRX, AMIGO3, CPT1A, CITED1, NUP37, CSRP3, IL20RA, BRAT1, SLC39A8, EDAR, COMMD8, MAGEE2, MOS, FNTA, G6PC3, COX6B2, MID1IP1,
GAS2, CYTL1, CATSPER1, CABLES1, SALL2, OLIG2, SNX9, HSPB8, FOXL1, EPHA1, AP1S3, TMEM150B, LRRC69, AEBP1, LIPT2, REEP4, NKIRAS2, CYP1A2, KRT13, TGM5, NECTIN4, MCAT, TRPV6, PRR5L, POGLUT1,
DTX3L, TRIM7, ELOA, FAM149A, NDUFV3, TIMM8A, TMT1B, ERAL1, CDKN1B, EPHX3, ANKRD27, STYK1, CD40, EPPK1, HERC6, GPR150, ARMC7, AGMAT, IGFALS, ART5, ALDH18A1, RCBTB1, NHS, SERPINH1, AIRE,
KAZALD1, PRR29, SGO1, KIRREL1, CXCR6, CYP4F22, ITGB4, AIFM2, ACSM5, MSR1, ZFAND1, PLEKHS1, TXNIP, IL7R, UBE2Q1, PYGL, HES3, CHST3, MTUS1, FOXD2, ATP2A3, SLC35A4, EXOSC3, SLC35G2, TAT,
SLC9D1, EIF2S3, GRHPR, IDI1, MOB2, TAF13, GGH, DPY19L2, MLXIPL, MYO1H, C19orf81, IL2RA, CCDC137, ELF4, SAMD15, HOXD9, SPATA4, DENND4B, TIPARP, MCM5, KIF26B, TBX15, SIGLEC9, OASL, EAF1,
PMEL, GGACT, SLC16A6, SLC2A5, HECA, PPOX, OARD1, DGCR2, CSTB, FMC1, SH2D3C, G0S2, ETFA, TUFT1, NKRF, ADPGK, RLN3, IZUMO3, ZNF566, RUNDC3B, ZC3H8, SLC30A8, DOCK7, OTX2, VSIG10L,
IFTAP, ADAM32, OPLAH, NID2, CDH22, C15orf61, TEX11, PRSS42P, FAM124B, CECR2, HOGA1, MAFG, MMGT1, ITGB3, FGF1, IL4R, TFB1M, MUC5B, DNAJC3, PSKH1, C2CD2, CYP4A22, TEKT1, PATL2, EMB,
TKTL2, FNDC11, C1orf198, FBLN5, IRX2, DCUN1D1, TSFM, LIPM, PIGM, PTPN22, TRIM56, CREBL2, FLII, GCKR, GAREM2, M6PR, ARRDC1, OPRK1, SLC19A1, ABRAXAS2, PLK1, KCNJ14, CRBN, LHX4, ARHGEF40,
WWTR1, CA5B, TMEM43, FAM167B, COLGALT2, HOXC4, PGD, DEF6, KIF6, NDUFB7, PKIB, STARD9, SH3BGRL, LRRC18, LAMB2, SOFU1, S1PR3, ZSCAN10, TIMM17B, DDX60, SPTA1, UBE2R2, PGCKA1, CPA2, CLCN5,
OR1S1, FOLR1, DENND2C, LOC100652824, ADGRG2, SAXO4, PKHD1, ZNF367, RHBDL2, APAF1, KRT34, USPL1, EFEMP1, MUCL3, PGLYRP1, TATDN2, KATNA1, NXN, MTHFD1L, F2R, KCNJ10, NFKBIE, LGALS4, ZNF35, PIDD1,
NIM1K, OLFM4, GPT, ALDH1A1, FLYWCH2, POU2AF1, TXLNA, ANGPT4, UNCX, TLX1, STAT5A, SRP19, PHAF1, NAIF1, RAB9B, P2RY2, CAPN13, CDNF, CDH3, RNF213, GPSM3, ADGRE5, PALM2AKAP2, LRRC39, LRRC32,
STOML3, SELE, EEA1, RHOJ, FDXR, SLC23A1, SPATC1, HTRA2, PROSER1, HDDC3, EPHB2, PGPEP1L, PTRHD1, OAS3, OGG1, TTBK2, ANGPT2, HABP4, AIRIM, HSPB6, SYAP1, ZC3H12D, WNT10B, H1-2, ATOH8,
ABCA1, RGS1, CCDC22, GPN1, IL10RA, ZNF326, PTAFR, HMX3, ITGA6, PCNP, TTLL7, SERPINI2, SSTR3, SPEM1, ECE1, KCNMB3, RCAN3, PEPD, ARTN, PLSCR5, DUS4L, TAS1R1, CSGALNACT2, HMX1, LIPK,
CLEC6A, MPZ, BTD, PLA2G4B, POPDC2, FZD5, RHBDF2, KRT18, MSN, TTC12, EBF1, TMEM213, TRIM29, SPG7, DAP, C1R, SLC35E3, KRT27, EDA2R, MST1R, MLYCD, KCNN4, TAOK2, ADCY10, SFXN4,
F5, ARAP3, APLN, MPL, TXLNG, ARL6IP6, CELA2A, CIITA, TMEM11, HAPLN4, SP1, RDX, ZBTB7C, DYDC1, PHLDA2, SHBG, SIAE, NUAK2, TAF1C, PHTF1, IL17D, MTSS1, CEP164, LYSMD2, LRSAM1,
PXN, SLC6A16, PRSS33, SLITRK6, HOATZ, EPHB4, KCTD18, TAL2, NAA50, FHDC1, FBXW8, JHY, DSN1, BKGD, ERICH6B, FKBP14, FAM151B, CBR3, PHLDB1, RAB4B, ZCCHC2, OTUD7B, PSEN2, ATP1B2, CYP26B1,
SPRTN, GCGR, PDS5B, JADE1, MRPS24, COP1, PAX8, GPR108, RTP2, TCF23, ZFHX4, ALPL, NPL, GPRC5C, MRPS11, ORC3, RHOG, B9D1, KLK8, PHOSPHO2, HCN2, CLK3, DSCAM, RHOBTB1, PIGT,
ALX1, NR1H3, LAMB3, IL1B, ARHGAP28, MCUB, TCEAL9, RSRC1, FAM89B, CSRP2, KIF9, IKBIP, DSG3, ACSBG1, FMN1, MITD1, DNAI1, TPD52L3, ID1, C1QTNF5, CER1, FANCD2OS, PARD6A, ADAMTSL2, BACC1,
CDX4, ACSL3, XK, FAM20A, CALU, ACY1, UGP2, TEX13A, AK8, PRR32, LIN28A, HELB, SPAG9, TK1, SMPDL3B, GGN, TIE1, OR51T1, CCDC198, PRRX1, DUS1L
